Organism: Danio rerio
Source: FishEnrichr
Each entry lists genes annotated to a Gene Ontology biological process.

## spinal cord oligodendrocyte cell differentiation (GO:0021529)
Genes: nkx2, leo1, slc16a2, fzd8a, cdc73

## cell migration in hindbrain (GO:0021535)
Genes: prickle1b, cdh2, pard3ab, has2, dvl2, hoxb1a, prickle1a, vangl2

## plxnb1b
Genes: sema4ga, plxnc1, sst6.2, klf6a, mxtx1, sema4gb

## locus ceruleus development (GO:0021703)
Genes: fgf8a, fgf3, phox2a, bmp7a, bmp2b, pax2a

## regulation of nodal signaling pathway (GO:1900107)
Genes: aplnrb, fscn1a, osr1, ldb2a, araf, gdf3, aplnra, dact2

## pih1d1
Genes: wdr12, pih1d2, eif6, lsm6

## early endosome to late endosome transport (GO:0045022)
Genes: hook1, wdr91, wdr81, becn1, aktip, fhip1b, ankrd27, rilp

## protein localization to cell surface (GO:0034394)
Genes: pigu, si:ch73-278m9, mrap2a, pigk, wnt11, ric3b, mlc1

## coronary vasculature development (GO:0060976)
Genes: apela, aplnrb, vclb, aplnra, apln

## tenm3
Genes: tenm4, tenm1, crb1, pcdh18a

## forebrain neuron development (GO:0021884)
Genes: otpa, otpb, prox1a, nr4a2b, neurog1, nr4a2a, auts2a

## piRNA metabolic process (GO:0034587)
Genes: exd1, piwil1, henmt1, asz1, tdrd9, pld6, piwil2, tdrd1

## ear development (GO:0043583)
Genes: tbx1, med12, gsdmeb, veph1, slc12a2, adgrg6, eya1

## copper ion transport (GO:0006825)
Genes: steap3, steap2, slc31a1, cox17, atox1, steap4

## axonal transport of mitochondrion (GO:0019896)
Genes: kif5aa, actr10, spast, si:dkey-28e7, trak2, mfn2

## swim bladder morphogenesis (GO:0048795)
Genes: gata4, smo, atoh8, ihha, shha, pbx1a

## olfactory nerve formation (GO:0021628)
Genes: fgfr1a, st8sia6, lrrn1, homer2, si:ch211-170a17.1, dlx5a

## regulation of tyrosine phosphorylation of STAT protein (GO:0042509)
Genes: socs1a, smtlb, smtla, il6st, osmr, gh1, tnfsf18

## positive regulation of axon extension (GO:0045773)
Genes: cdkl5, cxcl12a, slit1a, shtn1, nsmfb, cntn2, l1camb, spast

## embryonic digestive tract development (GO:0048566)
Genes: ascl1a, tcf21, smo, shha, hnf1ba, gli2a

## pronephric nephron tubule epithelial cell differentiation (GO:0035778)
Genes: prkcz, irx3b, prkci, etv4, osr1, etv5a

## protein homotrimerization (GO:0070207)
Genes: p2rx4a, asic1a, c1qa, caprin1a, asic1c, asic1b, scara5

## regulation of protein tyrosine kinase activity (GO:0061097)
Genes: sh3bp5lb, sh3bp5la, prnpb, cav1, sh3bp5a, unc119a1, sh3bp5b, unc119b

## endochondral ossification (GO:0001958)
Genes: wnt9a, wnt5b, ostn, gpc4, wls

## lung development (GO:0030324)
Genes: tcf21, slc23a1, loxl3b, loxl3a, bag6l

## opsin transport (GO:0036372)
Genes: invs, sec13, iqcb1, ift122, b9d2, ift70

## response to exogenous dsRNA (GO:0043330)
Genes: il1b, tnfa, il12a, mxc, lta, ifnphi4, sting1, ifnphi1

## notochord cell vacuolation (GO:0060036)
Genes: rab32a, atp6v0ca, atp6v1f, cav1, vps11, vps18, atp6v1e1b

## limb development (GO:0060173)
Genes: etv4, crbn, intu, etv5b, etv5a, kat2b, kat2a

## neural crest cell fate specification (GO:0014036)
Genes: cnbpa, tfap2a, fmr1, kat6a, tfap2c

## brain segmentation (GO:0035284)
Genes: wnt1, wnt8a, tcf7l1b, rps19, rfng, pou5f3

## adherens junction maintenance (GO:0034334)
Genes: prkci, yes1, prnpb, fyna, cdh1, pkp2

## negative regulation of fibroblast growth factor receptor signaling pathway (GO:0040037)
Genes: zeb2a, spry2, inppl1a, spry1, spry4, supt5h, il17rd, churc1

## cardiac ventricle morphogenesis (GO:0003208)
Genes: fgf8a, ltbp3, gata4, ilk, arnt2, fhl1a, tnnt2a, mybpc3

## cardiac muscle tissue regeneration (GO:0061026)
Genes: cdk9, gata3, stat3, gata4, cav1, hmmr, fosab, larp7

## Wnt signaling pathway involved in dorsal/ventral axis specification (GO:0044332)
Genes: net1, pak1, egf, wnt8a, lrp5, lrp6

## regulation of organ growth (GO:0046620)
Genes: yap1, hhex, lats2, ruvbl1, lats1, ruvbl2, dusp6

## store-operated calcium entry (GO:0002115)
Genes: stim2a, stim1b, orai1a, orai1b, stim2b, stim1a, orai2

## membrane disruption in other organism (GO:0051673)
Genes: h2ax1, hist1h2a1, hist1h2a4, hist1h2a3, si:ch211-113a14

## adenylate cyclase-inhibiting adrenergic receptor signaling pathway (GO:0071881)
Genes: adra2da, adra2db, adra2a, adra2b, adra2c


Collection: GO Biological Process 2018
